neurocranium
Danio rerio, Alliance of Genome Resources curated wild-type expression

Anatomical cluster that is the regional skeletal system surrounding the brain.

Identifier: ZFA:0001580
Synonyms: braincase
Parent terms: is a anatomical cluster; part of cranium
Child terms with annotated genes: mesethmoid bone (1); basioccipital (2); parietal bone (4); frontal bone (8); parasphenoid (20); pterotic (6); supraoccipital (1); neurocranial trabecula (34); ethmoid cartilage (50); parachordal cartilage (18); basal plate cartilage (1); auditory capsule (7); epiphyseal bar (1); occipital arch cartilage (1); taenia marginalis anterior (1); trabecula cranii (16); cranial vault (24); early palate (57)
Aspect: zebrafish anatomy

Genes expressed here (33):
- shha (sonic hedgehog signaling molecule a): (Hatching:Long-pec, RNA in situ) PMID:27488927
- pdgfra (platelet-derived growth factor receptor, alpha polypeptide): (Pharyngula:Prim-25, RNA in situ) PMID:34033651
- dre-mir-15b (microRNA 15b): (Larval:Protruding-mouth, RNA in situ) PMID:27471470
- etv4 (ETS variant transcription factor 4): (Adult, RT-PCR) PMID:29648648
- col10a1a (collagen, type X, alpha 1a): (Adult, RT-PCR) PMID:29648648
- sox10 (SRY-box transcription factor 10): (Larval:Day 4, RNA in situ) PMID:33234718
- ovol1a (ovo-like zinc finger 1a): (Hatching:Long-pec, RNA in situ) PMID:20463035
- mecom (MDS1 and EVI1 complex locus): (Hatching:Long-pec, RNA in situ) PMID:23109401; (Hatching:Pec-fin, RNA in situ) PMID:23109401
- sp7 (Sp7 transcription factor): (Adult, RT-PCR) PMID:29648648
- gata3 (GATA binding protein 3): (Pharyngula:Prim-25, RNA in situ) PMID:34033651
- col1a1a (collagen, type I, alpha 1a): (Larval:Day 4, RNA in situ) PMID:33234718
- mir27b (microRNA 27b): (Hatching:Long-pec, RNA in situ) PMID:27471470; (Larval:Protruding-mouth, RNA in situ) PMID:27471470
- prdm16 (PR domain containing 16): (Hatching:Long-pec, RNA in situ) PMID:23109401; (Hatching:Pec-fin, RNA in situ) PMID:23109401
- emilin1b (elastin microfibril interfacer 1b): (Hatching:Long-pec, RNA in situ) PMID:18095348
- mustn1b (musculoskeletal, embryonic nuclear protein 1b): (Larval:Day 5, RNA in situ) PMID:27565701
- mustn1a (musculoskeletal, embryonic nuclear protein 1a): (Larval:Day 5, RNA in situ) PMID:27565701
- foxf1 (forkhead box F1): (Hatching:Long-pec, RNA in situ) PMID:29777011
- dusp6 (dual specificity phosphatase 6): (Adult, RT-PCR) PMID:29648648
- fap (fibroblast activation protein, alpha): (Larval:Day 5, RNA in situ) PMID:33053358
- mir140 (microRNA 140): (Hatching:Long-pec, RNA in situ) PMID:21288128
- chsy1 (chondroitin sulfate synthase 1): (Hatching:Long-pec, RNA in situ) PMID:21129728
- has2 (hyaluronan synthase 2): (Pharyngula:Prim-5, RNA in situ) PMID:27060628
- mmp14a (matrix metallopeptidase 14a (membrane-inserted)): (Larval:Day 5, RNA in situ) PMID:18423448
- wwp2 (WW domain containing E3 ubiquitin protein ligase 2): (Hatching:Long-pec, RNA in situ) PMID:21288128
- mapk3 (mitogen-activated protein kinase 3): (Adult, RT-PCR) PMID:29648648
- sox9a (SRY-box transcription factor 9a): (Pharyngula:Prim-5, RNA in situ) PMID:27060628; (Hatching:Long-pec, RNA in situ) PMID:23665173; 1 more
- barx1 (BARX homeobox 1): (Hatching:Long-pec, RNA in situ) PMID:23109401
- alx1 (ALX homeobox 1): (Hatching:Long-pec, RNA in situ) PMID:23059813
- prdm5 (PR domain containing 5): (Hatching:Long-pec, RNA in situ) PMID:23109401; (Hatching:Pec-fin, RNA in situ) PMID:23109401
- alx3 (ALX homeobox 3): (Hatching:Long-pec, RNA in situ) PMID:23059813
- col2a1a (collagen, type II, alpha 1a): (Adult, RT-PCR) PMID:29648648; (Pharyngula:Prim-25, RNA in situ) PMID:18927157; 1 more
- fstl1a (follistatin like 1a): (Hatching:Long-pec, RNA in situ) PMID:16890217
- bglap (bone gamma-carboxyglutamate protein): (Adult, western) PMID:29648648; (Adult, RT-PCR) PMID:29648648

Further genes annotated to more specific terms (101):
abcc6b.1, acana, atoh8, bhlhe41, bmper, cacnb4b, ccn2a, ccn2b, churc1, cnmd, col11a1a, col11a1b, col11a2, col1a2, col22a1, col5a1, col9a2, creb3l2, ctsk, cyp26b1, dact1, dcn, ddr2a, ddr2b, dlx2a,
dlx2b, dlx3b, dlx5a, dnmt3ab, dre-mir-183, enpp2, entpd5a, epyc, fam20b, fgf20a, fgfr1a, fgfr1b, fgfr2, fgfr3, fosab, foxc1b, foxe1, foxq1a, gdf5, gli1, grem1a, gsc, hdac4, hspa12b, ids,
ihha, ihhb, il11ra, irf6, jun, kdm6a, loxl3b, matn1, mgp, mir27a, msmo1, nog3, panx3, pcna, pds5b, plxnb2a.1, prrx1a, ptch1, ptch2, rad21a, rspo2, rspo3, runx2a, runx2b, satb2,
sgms2a, six1b, slc5a12, slc5a8l, smc1al, smc3, sod3b, sox9b, sparc, spp1, st3gal2, st3gal4, tcf12, tgds, tgfb3, twist1b, ucmaa, ucmab, uxs1, vdra, wnt5b, wnt9a, wwtr1, xylt1, zfhx3b,
zfhx4
